Organism: Homo sapiens
Source: miEAA, GO Annotations indirect mature

microRNAs (105):
hsa-miR-1-5p, hsa-miR-106a-5p, hsa-miR-106b-5p, hsa-miR-1193, hsa-miR-1224-3p, hsa-miR-122b-5p, hsa-miR-1234-3p, hsa-miR-1248, hsa-miR-125a-3p, hsa-miR-125b-2-3p, hsa-miR-1303, hsa-miR-150-5p, hsa-miR-1537-5p, hsa-miR-15b-3p, hsa-miR-17-5p, hsa-miR-1827, hsa-miR-186-3p, hsa-miR-1976, hsa-miR-204-5p, hsa-miR-20a-5p, hsa-miR-20b-5p, hsa-miR-211-5p, hsa-miR-2113, hsa-miR-215-3p, hsa-miR-2392,
hsa-miR-302a-3p, hsa-miR-302b-3p, hsa-miR-302c-3p, hsa-miR-302d-3p, hsa-miR-302e, hsa-miR-335-3p, hsa-miR-3622a-3p, hsa-miR-3622b-3p, hsa-miR-3650, hsa-miR-372-3p, hsa-miR-373-3p, hsa-miR-378a-5p, hsa-miR-3929, hsa-miR-411-5p, hsa-miR-4438, hsa-miR-4473, hsa-miR-4478, hsa-miR-4635, hsa-miR-4649-3p, hsa-miR-4663, hsa-miR-4671-3p, hsa-miR-4715-3p, hsa-miR-4718, hsa-miR-4735-5p, hsa-miR-4742-3p,
hsa-miR-4755-5p, hsa-miR-4775, hsa-miR-4794, hsa-miR-483-5p, hsa-miR-485-3p, hsa-miR-485-5p, hsa-miR-4999-5p, hsa-miR-5006-3p, hsa-miR-5010-3p, hsa-miR-5088-3p, hsa-miR-512-3p, hsa-miR-5186, hsa-miR-519d-3p, hsa-miR-520a-3p, hsa-miR-520b-3p, hsa-miR-520c-3p, hsa-miR-520d-3p, hsa-miR-520e-3p, hsa-miR-520f-3p, hsa-miR-520g-3p, hsa-miR-520h, hsa-miR-526b-3p, hsa-miR-526b-5p, hsa-miR-539-3p, hsa-miR-590-3p,
hsa-miR-623, hsa-miR-640, hsa-miR-6504-3p, hsa-miR-6505-5p, hsa-miR-664a-5p, hsa-miR-665, hsa-miR-6746-5p, hsa-miR-6765-3p, hsa-miR-6771-5p, hsa-miR-6778-3p, hsa-miR-6790-3p, hsa-miR-6807-5p, hsa-miR-6808-5p, hsa-miR-6818-5p, hsa-miR-6821-3p, hsa-miR-6832-5p, hsa-miR-6843-3p, hsa-miR-6848-3p, hsa-miR-6867-5p, hsa-miR-6884-5p, hsa-miR-6893-5p, hsa-miR-7107-5p, hsa-miR-7151-3p, hsa-miR-7160-5p, hsa-miR-8070,
hsa-miR-8077, hsa-miR-873-5p, hsa-miR-92a-3p, hsa-miR-93-5p, hsa-miR-940

microRNA set: short-chain carboxylesterase activity (GO:0034338)
